microRNA set: RP11-286E11.1
Species: Homo sapiens
Database: miEAA, NPInter precursor

microRNAs (1):
hsa-mir-150
